Organism: Homo sapiens
Source: miEAA, miRTarBase mature

microRNAs (9):
hsa-miR-570-3p hsa-miR-4305 hsa-miR-4777-3p hsa-miR-3156-5p hsa-miR-200a-5p hsa-miR-640 hsa-miR-200b-5p hsa-miR-3151-3p hsa-miR-8485

microRNA set: SLC5A8
